Compound: GSK620
Species: Homo sapiens
Database: Probes & Drugs

Targets (30):
- BAZ2A (bromodomain adjacent to zinc finger domain 2A): biochemical pActivity 4.5
- BAZ2B (bromodomain adjacent to zinc finger domain 2B): biochemical pActivity 4.5
- TRIM24 (tripartite motif containing 24): biochemical pActivity 4.5
- BRD2 (bromodomain containing 2): inhibitor; biochemical pActivity 5.7
- CREBBP (CREB binding lysine acetyltransferase): biochemical pActivity 5.0
- BPTF (bromodomain PHD finger transcription factor): biochemical pActivity 4.6
- BRPF3 (bromodomain and PHD finger containing 3): biochemical pActivity 4.5
- TAF1L (TATA-box binding protein associated factor 1 like): biochemical pActivity 4.6
- BRD7 (bromodomain containing 7): biochemical pActivity 4.5
- BRD1 (bromodomain containing 1): biochemical pActivity 4.6
- ATAD2B (ATPase family AAA domain containing 2B): biochemical pActivity 4.5
- KAT2B (lysine acetyltransferase 2B): biochemical pActivity 4.5
- BRDT (bromodomain testis associated): inhibitor; biochemical pActivity 6.0
- BRD4 (bromodomain containing 4): inhibitor; biochemical pActivity 6.34
- ATAD2 (ATPase family AAA domain containing 2): biochemical pActivity 4.5
- EP300 (EP300 lysine acetyltransferase): biochemical pActivity 5.1
- TRIM33 (tripartite motif containing 33): biochemical pActivity 4.5
- SMARCA2 (SWI/SNF related BAF chromatin remodeling complex subunit ATPase 2): biochemical pActivity 4.5
- CACNA1C (calcium voltage-gated channel subunit alpha1 C): biochemical pActivity 4.1
- BRPF1 (bromodomain and PHD finger containing 1): biochemical pActivity 4.5
- BRWD1 (bromodomain and WD repeat domain containing 1): biochemical pActivity 4.5
- KAT2A (lysine acetyltransferase 2A): biochemical pActivity 4.5
- BRD8 (bromodomain containing 8): biochemical pActivity 4.5
- CCL2 (C-C motif chemokine ligand 2): biochemical pActivity 6.1; cellular pActivity 7.2
- CECR2 (CECR2 histone acetyl-lysine reader): biochemical pActivity 4.5
- TAF1 (TATA-box binding protein associated factor 1): biochemical pActivity 5.4
- PBRM1 (polybromo 1): biochemical pActivity 4.5
- SMARCA4 (SWI/SNF related BAF chromatin remodeling complex subunit ATPase 4): biochemical pActivity 4.5
- BRD9 (bromodomain containing 9): biochemical pActivity 4.5
- BRD3 (bromodomain containing 3): inhibitor; biochemical pActivity 6.1
